Organism: Homo sapiens
Source: RegNetwork

Targets (7):
TAF4, TBP, TBPL1, GTF2A1, HSF1, GTF2A1L, GTF2E1

Regulator: GTF2A2 (general transcription factor IIA subunit 2)
